Gene list: Acute myelomonocytic leukemia
Species: Homo sapiens
Database: Enrichr library Rare Diseases AutoRIF ARCHS4 Predictions
Set type: genes associated with a disease
Resource: https://amp.pharm.mssm.edu/geneshot/

Genes (200):
ACSL1, ADAM8, ADCY7, ADGRE2, ADGRE5, AKNA, AMPD3, AOAH, AP5B1, APBB1IP, APOBR, ARAP1, ARHGAP27, ARHGAP30, ARHGAP4, ARHGAP45, ARHGEF2, ARRB2, BCL3, C5AR1, CCR1, CCR5, CD4, CD53, CD68,
CEBPB, CHST11, CORO1A, CRTC2, CSF2RB, CSK, CTDSP1, CTSS, CTSZ, CYBA, CYTH1, CYTH4, DENND4B, DHX58, DNM2, DOCK2, DOCK8, DOK3, EFHD2, EHBP1L1, EHD1, ELF4, ELL, EMILIN2, EML3,
FBRS, FCGRT, FERMT3, FGR, FMNL1, FOSL2, GAK, GBP2, GMIP, GNAI2, GPSM3, GRAMD1A, GRK2, GRK6, GRN, HCK, HCLS1, HELZ2, HLA-A, HLA-B, HLA-E, IFNGR2, IL10RA, IL17RA, IL4R,
IRF5, ISY1-RAB43, ITGAM, ITGAX, KLF13, LAPTM5, LCP1, LCP2, LGALS9, LILRB1, LILRB2, LILRB3, LILRB4, LITAF, LRCH4, LSP1, LYN, MAN2B1, MAPKAPK2, MCL1, MGAT1, MPEG1, MSN, MX2, MYO1F,
MYO1G, MYO9B, NADK, NBEAL2, NCF1, NCF1B, NCF2, NCF4, NCKAP1L, NFKB1, NFKB2, NFKBIE, NINJ1, NLRC5, NOD2, NPL, NRROS, OGFR, OSCAR, PARP10, PARVG, PFKFB3, PIK3AP1, PIK3CD, PIK3R5,
PILRA, PIM3, PLCB2, PLEK, PLEKHO1, PLEKHO2, PPM1M, PPP1R18, PPP6R1, PRKCD, PRMT2IP, PSAP, PTK2B, PTPN6, RAB35, RAPGEF1, RASSF5, RELB, RELT, RHOG, RIN3, RNF19B, RPS6KA1, SBNO2, SH3BP1,
SHKBP1, SIGLEC1, SIGLEC9, SIPA1, SIRPA, SLC15A3, SMAP2, SPI1, SQOR, STAT5A, STAT5B, STAT6, STK40, STX11, STXBP2, SUN2, SYK, TAP1, TBC1D2B, TBXAS1, TCIRG1, TEP1, TFEB, TGFB1, THEMIS2,
TICAM1, TLN1, TLR2, TLR4, TLR8, TMEM127, TNFAIP2, TNFRSF14, TNFRSF1B, TNIP1, TRAF1, TRAPPC10, TRIM25, TYK2, TYMP, UNC13D, UNC93B1, VASP, VAV1, VSIR, WAS, WDR81, WIPF1, ZC3H12A, ZNF710
